protein alkylation
Homo sapiens, Harmonizome dataset GO Biological Process Annotations 2015

The addition of an alkyl group to a protein amino acid. An alkyl group is any group derived from an alkane by removal of one hydrogen atom. (Gene Ontology, GO_0008213)

Link: http://amigo.geneontology.org/amigo/term/GO:0008213
Set type: biological process

Genes (103):
ARID4A, ARID4B, ASH1L, ASH2L, BAZ2A, BHMT, BTG2, CAMKMT, CARM1, CHD5, COPRS, CTCFL, CTR9, CXXC1, DNAAF10, DOT1L, DPY30, EED, EEF2KMT, EHMT1, EHMT2, ETF1, ETFBKMT, EZH1, EZH2,
FBL, FBXO11, GSPT1, HEMK1, HEMK2, ICMT, IRF4, KDM3A, KDM6A, KMT2A, KMT2B, KMT2C, KMT2D, KMT2E, KMT5A, KMT5B, KMT5C, LCMT1, MECP2, MEN1, METTL18, METTL21A, METTL21C, NSD1, NSD2,
NSD3, NTMT1, NTMT2, OGT, PAXIP1, PCMT1, PCMTD1, PCMTD2, PRDM14, PRDM2, PRDM5, PRDM6, PRDM7, PRDM8, PRDM9, PRMT1, PRMT2, PRMT3, PRMT5, PRMT6, PRMT7, PRMT8, PRMT9, RAB3B, RAB3D,
RAB6A, RBBP5, RTF1, SATB1, SETD1A, SETD1B, SETD2, SETD3, SETD6, SETD7, SETDB1, SETDB2, SETMAR, SKIC8, SMYD1, SMYD2, SMYD3, SNRPD3, SUV39H1, SUV39H2, SUZ12, TET2, TET3, TRMT112, VCPKMT,
WDR5, WDR82, ZNF335
